# PMC8639061-pcbi.1009563.s022.xlsx-ST12-Unnamed 5 KLF6

Organism: Homo sapiens
Source: Enrichr library Rummagene transcription factors
Set type: gene sets mined from supplementary tables of open-access papers
Resource: https://rummagene.com/

Genes (47):
- ADRB1 (adrenoceptor beta 1)
- ANG (angiogenin)
- ANXA5 (annexin A5)
- ARHGEF26 (Rho guanine nucleotide exchange factor 26)
- BMP3 (bone morphogenetic protein 3)
- CCND2 (cyclin D2)
- CECR2 (CECR2 histone acetyl-lysine reader)
- CIDEA (cell death inducing DFFA like effector a)
- CPE (carboxypeptidase E)
- CSNK2A2 (casein kinase 2 alpha 2)
- DAB2IP (DAB2 interacting protein)
- DAPK2 (death associated protein kinase 2)
- DMRTA1 (DMRT like family A1)
- DOK5 (docking protein 5)
- EDARADD (EDAR associated via death domain)
- GIPR (gastric inhibitory polypeptide receptor)
- GLIS1 (GLIS family zinc finger 1)
- GLRA1 (glycine receptor alpha 1)
- GMIP (GEM interacting protein)
- GNA14 (G protein subunit alpha 14)
- GPR39 (G protein-coupled receptor 39)
- HEXIM1 (HEXIM P-TEFb complex subunit 1)
- HMOX1 (heme oxygenase 1)
- HOXA3 (homeobox A3)
- ID2 (inhibitor of DNA binding 2)
- KCNIP2 (potassium voltage-gated channel interacting protein 2)
- LMO4 (LIM domain only 4)
- MKX (mohawk homeobox)
- MSC (musculin)
- MSN (moesin)
- P2RX6 (purinergic receptor P2X 6)
- PMEPA1 (prostate transmembrane protein, androgen induced 1)
- PTPRJ (protein tyrosine phosphatase receptor type J)
- RASL10B (RAS like family 10 member B)
- RASSF4 (Ras association domain family member 4)
- RGS3 (regulator of G protein signaling 3)
- RND3 (Rho family GTPase 3)
- RSPO1 (R-spondin 1)
- RTN1 (reticulon 1)
- STK38 (serine/threonine kinase 38)
- TACSTD2 (tumor associated calcium signal transducer 2)
- TBX4 (T-box transcription factor 4)
- TNFAIP6 (TNF alpha induced protein 6)
- TYRO3 (TYRO3 protein tyrosine kinase)
- WWC1 (WW and C2 domain containing 1)
- YWHAH (tyrosine 3-monooxygenase/tryptophan 5-monooxygenase activation protein eta)
- ZNF334 (zinc finger protein 334)

Study: PMC8639061
